# selenotransferase activity

Organism: Rattus norvegicus
Source: Gene Ontology annotations
Aspect: molecular function
Evidence codes: IEA electronic annotation

Catalysis of the transfer of a selenium-containing group from one compound (donor) to another (acceptor).

Genes annotated directly (1):
- Sepsecs (Sep (O-phosphoserine) tRNA:Sec (selenocysteine) tRNA synthase): enables, IEA

Identifier: GO:0016785
Synonyms: transferase activity, transferring selenium-containing groups
Parent terms: is a transferase activity
Child terms with annotated genes: O-phosphoseryl-tRNA(Sec) selenium transferase activity (1)
